Regulator: ATF1 (activating transcription factor 1)
Organism: Homo sapiens
Source: RegNetwork

Targets (723):
AANAT, ABHD16A, ABRACL, ACAP3, ACBD4, ACHE, ADAMTS17, ADAMTS3, ADGRG1, ADK, ADRA1B, ADRA2C, ADRB3, AGT, AGXT, AHCYL2, ALG14, ALKAL2, ALKBH5, ALOX12-AS1, AMER2, AMIGO3, AMOTL2, ANAPC2, ANKRD11,
ANKRD13C, ANKS1A, AP4S1, APEX1, AQP3, ARF1, ARF4, ARHGEF10L, ARIH1, ARMCX1, ARMCX6, ARNT2, ARRB1, ASPSCR1, ATF1, ATF6B, ATG16L2, ATM, ATP2B1-AS1, ATP5MC1, ATP6V0C, ATRX, AUP1, AVP, B4GALNT4,
B4GALT2, B4GALT3, BAMBI, BCL2, BCL2L13, BRCA1, BRD2, C1orf21, C4orf33, C6orf47, CABP7, CALCA, CALHM1, CAMK1, CAMK2G, CAMK2N1, CAMKV, CBARP, CBX4, CCDC47, CCDC8, CCDC85C, CCL5, CCNA1, CCND2,
CD8A, CDC14B, CDH18, CDHR3, CDIP1, CDK1, CDK2, CDK5R2, CDKL3, CDKL5, CDS2, CDX4, CELF6, CENPE, CEP126, CEP295NL, CEP55, CEP57, CFL2, CFTR, CGA, CGGBP1, CHD1, CHGA, CHMP4B,
CHPF, CHRNA3, CIAO2B, CIDECP1, CIITA, CIRBP-AS1, CITED4, CLASP1, CLASP2, CLDN6, CLTB, CNNM4, CNOT12, CNTROB, COPA, CORO6, COX4I1, COX8A, CPSF7, CRABP2, CREB1, CREBBP, CREM, CRY1, CSDC2,
CSNK1A1, CSNK1G2, CSNK2A1, CSNK2A2, CTBP2, CUL5, CUL9, CXCR5, CYP11B1, CYP11B2, CYRIB, CYSRT1, CYSTM1, DCAF6, DDX17, DDX19B, DDX28, DDX39B, DDX6, DLGAP1, DNAJB11, DNAJB2, DNAJC27, DNAJC7, DNAJC9,
DNMBP, DNTTIP1, DPAGT1, DQX1, DRC2, DUSP1, DUSP23, DYNC2LI1, EBF3, EDF1, EFR3A, EGFL7, EGR1, EHD1, EIF3A, EIF5, ELAVL1, ELL2, ELMO3, ELOVL5, EMC3, EML6, EMSY, ENOPH1, ENTPD4,
EOGT, EPDR1, EPG5, ERBB2, ERC1, ERF, ERP29, ETV2, EXOC3, FAM117B, FAM131A, FAM167A, FAM217B, FAM47E, FBXO4, FBXO42, FGF13, FGF9, FILIP1L, FKBP2, FLI1, FLII, FLJ12825, FLNC, FLOT1,
FLT1, FMR1, FN1, FOS, FOSB, FOXC1, FOXD3, FOXL2, FOXL3-OT1, FOXN1, FOXP2, FRS3, FTH1, GABPA, GABPB1, GART, GATA3, GATA4, GCC1, GDNF, GFY, GGNBP2, GH2, GINM1, GK,
GMPPB, GNB5, GNG4, GOLGB1, GOLPH3, GPBP1, GPM6B, GPR153, GPR20, GPRC5A, GRAMD1A, GUK1, H1-10-AS1, HCFC1, HCN2, HDLBP, HGSNAT, HHEX, HHIP, HIC1, HID1, HIPK3, HIVEP2, HLA-G, HMX2,
HNF1B, HNRNPA2B1, HNRNPA3, HNRNPU, HOMER1, HP1BP3, HR, HSPA5, HSPB8, HTRA2, IBA57, ICA1, ID2, IDH3G, IDI1, IER3, IFNAR1, IFT140, IFT57, IGF2BP2, IL10, IL11, IL1B, IL23A, IL6,
ILRUN, INHBA, INHBE, INSYN1, INSYN2A, INTS7, IPO11, IRAG1-AS1, IRX6, ISCU, ISL2, ITFG2, ITM2C, IZUMO1, JAG2, JAK1, JDP2, JOSD1, JUN, JUNB, JUND, KAT14, KAT5, KAT7, KATNIP,
KBTBD6, KCNF1, KCNK12, KCNN2, KCTD1, KCTD15, KDELR1, KICS2, KIF17, KLF13, KLHL12, KRTAP5-AS1, KRTCAP2, LARP7, LBX1, LDAH, LDHA, LEKR1, LENG9, LGALS4, LGR5, LHX1, LIG3, LINC00602, LINC01220,
LINC03040, LMO4, LNP1, LOC100128164, LOC100506472, LOC283335, LOC642366, LORICRIN, LOX, LPP, LRP3, LRP6, LRRC40, LRRC73, LRRC8A, LRRC8C-DT, LRRTM2, LTBP4, LTC4S, LY6G6D, LYN, MAFF, MAGI3, MAN1B1, MAP1LC3A,
MAP1LC3B, MAP2K1, MAP3K13, MAP3K14-AS1, MAP4K5, MARK4, MAST1, MBNL1, MCAM, MDGA2, MED21, MED31, METTL4, MGA, MIER3, MINDY2, MIR1197, MIR1204, MIR124-2, MIR124-2HG, MIR132, MIR202, MIR212, MIR219A1, MIR299,
MIR3175, MIR323A, MIR329-1, MIR329-2, MIR3646, MIR3678, MIR378D2, MIR380, MIR411, MIR4310, MIR4444-1, MIR4646, MIR4687, MIR4692, MIR4733, MIR4738, MIR497HG, MIR670, MIR758, MIR9-2HG, MITF, MKLN1, MLF2, MOCS1, MOG,
MON2, MORF4L2, MPZL3, MRPL54, MRRF, MUC1, MUC2, MXD1, MYADM, MYBL2, MYEF2, MYH10, MYNN, NANS, NAV2, NCALD, NDEL1, NDUFA10, NDUFA13, NEDD1, NEFH, NEK1, NEO1, NEUROD6, NFIL3,
NFKB1, NFKBIB, NFKBID, NICOL1, NKX6-1, NOL4, NOS1, NOVA1, NPPC, NPTX1, NR2F1, NR3C1, NR3C2, NR4A2, NR4A3, NRIP3, NT5E, NTRK1, NTRK3, NTS, NUBPL, NUDT3, OMA1, ONECUT2, OR1L8,
OR6X1, OSM, OTUB2, OXSR1, OXT, PACRGL, PAG1, PAK1, PAQR4, PARD6A, PAX6, PAX6-AS1, PCDH7, PCDH9, PCDHAC2, PCSK1, PCYT1A, PDLIM3, PEG3, PER1, PET117, PEX5, PFDN6, PGK1, PGS1,
PHACTR3, PHPT1, PI4K2B, PINX1, PIP4K2B, PJA2, PKNOX2, PKP4, PLAUR, PLCB3, PLSCR3, PMEL, PNMA3, PNMA6A, POLB, POLE4, POLG2, PPARD, PPIG, PPM1K, PPP1R12C, PPP1R3F, PPP2R5B, PPP4R2, PRELID1,
PREP, PREPL, PRKACA, PRKCE, PRPF40A, PRR14, PRR3, PRRT2, PSD3, PSMB5, PTGS2, PTPA, PTPN14, PTPN2, PYY, RAB11FIP3, RAB2A, RAB37, RAB7A, RAD51C, RASAL1, RB1, RCE1, REEP4, RELT,
RFT1, RGL2, RHBDL1, RIC8B, RING1, RIOK1, RLIM, RNF32, RNF40, RNF44, RNF7, RORA, RPLP0P2, RPRD1A, RPS18, RPS27, RPS6KA4, RPS6KA5, RUNDC3A, RUSC1, S1PR2, SAFB2, SAMD4B, SARAF, SASH1,
SCG3, SCO2, SCX, SEC24A, SECISBP2, SETD5, SEZ6L2, SH2D2A, SHANK1, SHC3, SIDT1, SIDT2, SIK1, SIK2, SIK3, SIRT2, SKIL, SKP1, SLC19A1, SLC20A1, SLC22A8, SLC25A3, SLC25A46, SLC27A3, SLC39A5,
SLC44A4, SLC5A7, SLC6A4, SLC7A3, SLC8A3, SLITRK2, SMAD1, SMARCD1, SNAP25, SNCAIP, SND1, SNORA28, SNORD84, SNX16, SPACA5, SPACA5B, SPAG7, SPI1, SPRR3, SREBF1, SRP54, SRPRA, SRSF1, SS18L1, SSBP3,
SSTR2, SSTR5, ST3GAL5, STAMBP, STAT3, STIM1, STUB1, STX5, SULT4A1, SURF2, SWI5, SYN1, TAF2, TAPT1, TBC1D10A, TBC1D32, TBX5, TCEAL7, TCEAL9, TDG, TEAD1, TENM3, TFRC, TG, TGFB2,
TGIF2, TGIF2-RAB5IF, TH, TLE3, TLNRD1, TM9SF2, TM9SF3, TM9SF4, TMEM131L, TMEM147, TMEM151A, TMEM175, TMEM256, TMEM256-PLSCR3, TMEM270, TMEM86A, TMTC4, TNF, TOB1, TOM1, TOP1, TOP2A, TRA, TRAIP, TRAK1,
TRAP1, TRAPPC10, TRB, TRIM65, TRIM66, TRMT2A, TRPC6, TSHZ1, TSPAN31, TSPYL1, TSSK3, TTLL5, TUBGCP2, TXNDC5, TYMP, UAP1, UBA52, UBA6, UBALD1, UBE2I, UBN2, UBQLN1, UCK2, UCP1, UGT8,
ULK2, UNCX, UNK, USP2, USP25, USP3-AS1, USP7, USP8, VAMP3, VIP, VIPR1, VWA7, WDR26, WFDC3, WNT10A, WNT11, WNT2, XK, XPO7, YIF1B, YME1L1, YTHDC1, YTHDF1, YWHAH-AS1, YY1,
ZBTB21, ZBTB33, ZBTB7A, ZCWPW1, ZFHX3, ZFP36L2, ZFTRAF1, ZFX, ZFY, ZHX2, ZIC4, ZIM2, ZMIZ1, ZNF184, ZNF367, ZNF438, ZNF503-AS2, ZNF576, ZNF593, ZNF711, ZNF746, ZWILCH, ZZEF1
